Heart Failure
Homo sapiens, miEAA, MNDR precursor

microRNAs (12):
hsa-mir-1184-1, hsa-mir-124-2, hsa-mir-124-3, hsa-mir-151a, hsa-mir-1972-1, hsa-mir-203a, hsa-mir-371a, hsa-mir-451a, hsa-mir-486-1, hsa-mir-509-1, hsa-mir-663a, hsa-mir-664a
